Disease: Abortion, Habitual
Species: Homo sapiens
Database: DisGeNET, all sources
UMLS: C0000809
Class: Disease or Syndrome

Score 0.3 or more (2):
- SYCP3 (synaptonemal complex protein 3)
- CREB5 (cAMP responsive element binding protein 5)

Score below 0.1, mostly text-mined (5):
- F5 (coagulation factor V)
- F2 (coagulation factor II, thrombin)
- HLA-G (major histocompatibility complex, class I, G)
- MTHFR (methylenetetrahydrofolate reductase)
- VEGFA (vascular endothelial growth factor A)
